Organism: Mus musculus
Source: MSigDB 2026.2.Mm, Mammalian Phenotype Ontology

Members (5):
- Tmem53 (transmembrane protein 53)
- Mir140 (microRNA 140)
- Hapln1 (hyaluronan and proteoglycan link protein 1)
- Slc35d1 (solute carrier family 35 (UDP-glucuronic acid/UDP-N-acetylgalactosamine dual transporter), member D1)
- Col2a1 (collagen, type II, alpha 1)

Set: MP_PLATYSPONDYLIA
flatness of the bodies of the vertebrae; one or many vertebrae may be affected
Exact source: MP:0011175
